GO0000381 regulation of alternative mrna splicing via spliceosome
Homo sapiens, miEAA, miRWalk GO mature

microRNAs (43):
hsa-let-7a-5p, hsa-let-7b-5p, hsa-let-7e-5p, hsa-miR-1-3p, hsa-miR-10a-5p, hsa-miR-10b-5p, hsa-miR-124-3p, hsa-miR-126-3p, hsa-miR-130b-3p, hsa-miR-15b-5p, hsa-miR-16-5p, hsa-miR-17-3p, hsa-miR-17-5p, hsa-miR-181b-5p, hsa-miR-182-5p, hsa-miR-186-5p, hsa-miR-18a-5p, hsa-miR-196a-5p, hsa-miR-197-3p, hsa-miR-205-5p, hsa-miR-20a-5p, hsa-miR-222-3p, hsa-miR-23a-3p, hsa-miR-24-3p, hsa-miR-30a-5p,
hsa-miR-30c-5p, hsa-miR-32-5p, hsa-miR-320b, hsa-miR-320d, hsa-miR-324-3p, hsa-miR-324-5p, hsa-miR-335-5p, hsa-miR-340-5p, hsa-miR-34a-5p, hsa-miR-378a-3p, hsa-miR-423-3p, hsa-miR-498-5p, hsa-miR-615-3p, hsa-miR-9-5p, hsa-miR-92a-3p, hsa-miR-92b-3p, hsa-miR-93-3p, hsa-miR-93-5p
